Organism: Homo sapiens
Source: Human Protein Atlas

Genes (149):
- ABRA (actin binding Rho activating protein)
- ACTA1 (actin alpha 1, skeletal muscle)
- ACTN3 (actinin alpha 3)
- ADSL (adenylosuccinate lyase)
- ADSS1 (adenylosuccinate synthase 1)
- AGBL1 (AGBL carboxypeptidase 1)
- AGL (amylo-alpha-1,6-glucosidase and 4-alpha-glucanotransferase)
- ALDOA (aldolase, fructose-bisphosphate A)
- ALKBH5 (alkB homolog 5, RNA demethylase)
- ANK1 (ankyrin 1)
- ANKRD2 (ankyrin repeat domain 2)
- APOBEC2 (apolipoprotein B mRNA editing enzyme catalytic subunit 2)
- APOL5 (apolipoprotein L5)
- ART1 (ADP-ribosyltransferase 1)
- ART3 (ADP-ribosyltransferase 3 (inactive))
- ASB10 (ankyrin repeat and SOCS box containing 10)
- ASB14 (ankyrin repeat and SOCS box containing 14)
- ATP1B4 (ATPase Na+/K+ transporting family member beta 4)
- ATP2A1 (ATPase sarcoplasmic/endoplasmic reticulum Ca2+ transporting 1)
- BCDIN3D (BCDIN3 domain containing RNA methyltransferase)
- BCL6-AS1 (BCL6 antisense RNA 1)
- BTBD1 (BTB domain containing 1)
- C10orf71 (chromosome 10 open reading frame 71)
- C4orf54 (chromosome 4 open reading frame 54)
- CACNA1S (calcium voltage-gated channel subunit alpha1 S)
- CACNA2D1 (calcium voltage-gated channel auxiliary subunit alpha2delta 1)
- CALML6 (calmodulin like 6)
- CASQ1 (calsequestrin 1)
- CAV3 (caveolin 3)
- CAVIN4 (caveolae associated protein 4)
- CCDC43 (coiled-coil domain containing 43)
- CEP85 (centrosomal protein 85)
- CKM (creatine kinase, M-type)
- CLCN1 (chloride voltage-gated channel 1)
- CMYA5 (cardiomyopathy associated 5)
- DCAF6 (DDB1 and CUL4 associated factor 6)
- DEPTOR (DEP domain containing MTOR interacting protein)
- DNASE1L1 (deoxyribonuclease 1 like 1)
- DUSP13B (dual specificity phosphatase 13B)
- EBAG9UORF (uncharacterized EBAG9uORF)
- ENO3 (enolase 3)
- ENSG00000250349
- ENSG00000255432
- ENSG00000268790
- ENSG00000273049
- ENSG00000289346
- ENSG00000289490
- ENSG00000289747
- ENSG00000291315
- ENTREP1 (endosomal transmembrane epsin interactor 1)
- ERCC4 (ERCC excision repair 4, endonuclease catalytic subunit)
- EYA4 (EYA transcriptional coactivator and phosphatase 4)
- FBXO3 (F-box protein 3)
- FEM1A (fem-1 homolog A)
- FGF8 (fibroblast growth factor 8)
- FHL1 (four and a half LIM domains 1)
- FKBP3 (FKBP prolyl isomerase 3)
- FXR1 (FMR1 autosomal homolog 1)
- FYCO1 (FYVE and coiled-coil domain autophagy adaptor 1)
- GADL1 (GAD like acidic amino acid decarboxylase 1)
- HIF1AN (hypoxia inducible factor 1 subunit alpha inhibitor)
- HTD2 (hydroxyacyl-thioester dehydratase type 2)
- ITGB6 (integrin subunit beta 6)
- KBTBD12 (kelch repeat and BTB domain containing 12)
- KBTBD13 (kelch repeat and BTB domain containing 13)
- KCNA7 (potassium voltage-gated channel subfamily A member 7)
- KCNS3 (potassium voltage-gated channel modifier subfamily S member 3)
- KLHL33 (kelch like family member 33)
- KLHL38 (kelch like family member 38)
- KLLN (killin, p53 regulated DNA replication inhibitor)
- KPNA4 (karyopherin subunit alpha 4)
- LBX1 (ladybird homeobox 1)
- LGR5 (leucine rich repeat containing G protein-coupled receptor 5)
- LMOD3 (leiomodin 3)
- LOC127903862 (uncharacterized LOC127903862)
- LOC128031834 (uncharacterized LOC128031834)
- LOC128125814 (uncharacterized LOC128125814)
- LRRC2 (leucine rich repeat containing 2)
- LRRC20 (leucine rich repeat containing 20)
- LSMEM1 (leucine rich single-pass membrane protein 1)
- MEF2C (myocyte enhancer factor 2C)
- MINAR2 (membrane integral NOTCH2 associated receptor 2)
- MIURF (mitochondrial elongation factor 1 upstream open reading frame)
- MSTN (myostatin)
- MTLN (mitoregulin)
- MYADML2 (myeloid associated differentiation marker like 2)
- MYBPC2 (myosin binding protein C2)
- MYF5 (myogenic factor 5)
- MYH1 (myosin heavy chain 1)
- MYH13 (myosin heavy chain 13)
- MYH2 (myosin heavy chain 2)
- MYH4 (myosin heavy chain 4)
- MYL1 (myosin light chain 1)
- MYL11 (myosin light chain 11)
- MYLK4 (myosin light chain kinase family member 4)
- MYOT (myotilin)
- MYOZ1 (myozenin 1)
- MYOZ3 (myozenin 3)
- MYPN (myopalladin)
- NFE2L1 (NFE2 like bZIP transcription factor 1)
- NOS1 (nitric oxide synthase 1)
- NRAP (nebulin related anchoring protein)
- NT5C1A (5'-nucleotidase, cytosolic IA)
- NXPE3 (neurexophilin and PC-esterase domain family member 3)
- OBSCN (obscurin, cytoskeletal calmodulin and titin-interacting RhoGEF)
- PACSIN3 (protein kinase C and casein kinase substrate in neurons 3)
- PAX7 (paired box 7)
- PERM1 (PPARGC1 and ESRR induced regulator, muscle 1)
- PFKM (phosphofructokinase, muscle)
- PGPEP1L (pyroglutamyl-peptidase I like)
- PHKG1 (phosphorylase kinase catalytic subunit gamma 1)
- PHTF2 (putative homeodomain transcription factor 2)
- PITX2 (paired like homeodomain 2)
- PKIA (cAMP-dependent protein kinase inhibitor alpha)
- POPDC3 (popeye domain cAMP effector 3)
- PPM1N (protein phosphatase, Mg2+/Mn2+ dependent 1N (putative))
- PPP1R3C (protein phosphatase 1 regulatory subunit 3C)
- PRAMEF9 (PRAME family member 9)
- PRKCQ (protein kinase C theta)
- PROB1 (proline rich basic protein 1)
- PTGES3L (prostaglandin E synthase 3 like)
- PYGM (glycogen phosphorylase, muscle associated)
- RAB12 (RAB12, member RAS oncogene family)
- RHOBTB1 (Rho related BTB domain containing 1)
- RPL3L (ribosomal protein L3 like)
- SEMA6C (semaphorin 6C)
- SH3BGR (SH3 domain binding glutamate rich protein)
- SHISA4 (shisa family member 4)
- SLC16A3 (solute carrier family 16 member 3)
- SLC36A2 (solute carrier family 36 member 2)
- SLN (sarcolipin)
- SMTNL1 (smoothelin like 1)
- SNAI3 (snail family transcriptional repressor 3)
- SRPK3 (SRSF protein kinase 3)
- SYNE2 (spectrin repeat containing nuclear envelope protein 2)
- SYPL2 (synaptophysin like 2)
- TAL2 (TAL bHLH transcription factor 2)
- TBX1 (T-box transcription factor 1)
- TM6SF1 (transmembrane 6 superfamily member 1)
- TNFRSF13B (TNF receptor superfamily member 13B)
- TRDN (triadin)
- TRIM54 (tripartite motif containing 54)
- TTN (titin)
- TXLNB (taxilin beta)
- UACA (uveal autoantigen with coiled-coil domains and ankyrin repeats)
- UBE2D1 (ubiquitin conjugating enzyme E2 D1)
- UQCC6 (ubiquinol-cytochrome c reductase complex assembly factor 6)
- USP13 (ubiquitin specific peptidase 13)
- YIPF7 (Yip1 domain family member 7)

Gene class: Tissue expression cluster 30: Skeletal muscle - Striated muscle contraction
